C1D (C1D nuclear receptor corepressor)
Homo sapiens, RegNetwork

Targets (6):
C1D, NCOR1, NCOR2, PRKDC, THRB, TSNAX
